# PKN3 (protein kinase N3)

Organism: Homo sapiens
Source: KEA3, STRING.bind library
Content: physical partners from STRING

Interacting proteins (15):
GIT1, RAC3, MOB4, RHOB, RAC2, PKN2, PDPK1, RAC1, ARHGAP10, PKN1, CDC42, RHOC, CCDC122, RHOA, TAB1
